Organism: Homo sapiens
Source: Enrichr library Cancer Cell Line Encyclopedia
Set type: genes highly expressed in a cancer cell line relative to other lines
Resource: https://portals.broadinstitute.org/ccle/home

Genes (95):
- C8orf34 (chromosome 8 open reading frame 34)
- PDPN (podoplanin)
- MPP4 (MAGUK p55 scaffold protein 4)
- KRTAP4-9 (keratin associated protein 4-9)
- LOC643085
- TRIM55 (tripartite motif containing 55)
- SLC45A2 (solute carrier family 45 member 2)
- LOC100126784
- C1QTNF1 (C1q and TNF related 1)
- GOLGA7B (golgin A7 family member B)
- SULT1B1 (sulfotransferase family 1B member 1)
- LAMTOR1 (late endosomal/lysosomal adaptor, MAPK and MTOR activator 1)
- LOC100506049
- NTM (neurotrimin)
- ROBO2 (roundabout guidance receptor 2)
- LRFN5 (leucine rich repeat and fibronectin type III domain containing 5)
- LOC100507039
- SLC16A6 (solute carrier family 16 member 6)
- CACNA2D3 (calcium voltage-gated channel auxiliary subunit alpha2delta 3)
- ADGRE1 (adhesion G protein-coupled receptor E1)
- PAPPA (pappalysin 1)
- CNIH3 (cornichon family AMPA receptor auxiliary protein 3)
- LOC339400
- RASIP1 (Ras interacting protein 1)
- LINC01561 (long independently transcribed non-coding RNA 1561)
- CALHM4 (calcium homeostasis modulator family member 4)
- ZNF536 (zinc finger protein 536)
- VEGFB (vascular endothelial growth factor B)
- SEC14L2 (SEC14 like lipid binding 2)
- DIRC3 (disrupted in renal carcinoma 3)
- PRR9 (proline rich 9)
- DENND2A (DENN domain containing 2A)
- PAX2 (paired box 2)
- SUGCT (succinyl-CoA:glutarate-CoA transferase)
- LOC644135
- CXCL3 (C-X-C motif chemokine ligand 3)
- NRIP3 (nuclear receptor interacting protein 3)
- DRAXIN (dorsal inhibitory axon guidance protein)
- ARHGAP22 (Rho GTPase activating protein 22)
- NETO1 (neuropilin and tolloid like 1)
- POLR3A (RNA polymerase III subunit A)
- USB1 (U6 snRNA biogenesis phosphodiesterase 1)
- ABTB3 (ankyrin repeat and BTB domain containing 3)
- ELMOD1 (ELMO domain containing 1)
- BDKRB1 (bradykinin receptor B1)
- B3GALT5 (beta-1,3-galactosyltransferase 5)
- ALKAL2 (ALK and LTK ligand 2)
- FOXF1 (forkhead box F1)
- TNFSF4 (TNF superfamily member 4)
- AK5 (adenylate kinase 5)
- LOC283143
- STEAP1B (STEAP family member 1B)
- LOC730755
- SFRP1 (secreted frizzled related protein 1)
- FABP4 (fatty acid binding protein 4)
- LOC100130938
- AJAP1 (adherens junctions associated protein 1)
- LOC100652856
- ZNF792 (zinc finger protein 792)
- HAS2 (hyaluronan synthase 2)
- HTN1 (histatin 1)
- LOC100506272
- PLPP4 (phospholipid phosphatase 4)
- LOC100506994
- ASTN1 (astrotactin 1)
- VAT1L (vesicle amine transport 1 like)
- COL10A1 (collagen type X alpha 1 chain)
- NCS1 (neuronal calcium sensor 1)
- EMX2 (empty spiracles homeobox 2)
- MYCT1 (MYC target 1)
- LOC100506247
- KRT33B (keratin 33B)
- ZNF846 (zinc finger protein 846)
- ZBTB3 (zinc finger and BTB domain containing 3)
- IGSF5 (immunoglobulin superfamily member 5)
- C6orf58 (chromosome 6 open reading frame 58)
- PCDHA3 (protocadherin alpha 3)
- NOX4 (NADPH oxidase 4)
- MMP12 (matrix metallopeptidase 12)
- KRTAP4-7 (keratin associated protein 4-7)
- LOC100507605
- SLITRK1 (SLIT and NTRK like family member 1)
- FIBP (FGF1 intracellular binding protein)
- SCN1B (sodium voltage-gated channel beta subunit 1)
- LOC100505592
- OR2L13 (olfactory receptor family 2 subfamily L member 13)
- ST8SIA2 (ST8 alpha-N-acetyl-neuraminide alpha-2,8-sialyltransferase 2)
- LOC100506128
- KRTAP1-5 (keratin associated protein 1-5)
- ANKRD7 (ankyrin repeat domain 7)
- CCL7 (C-C motif chemokine ligand 7)
- HTR1F (5-hydroxytryptamine receptor 1F)
- ZP4 (zona pellucida glycoprotein 4)
- CCK (cholecystokinin)
- FLCN (folliculin)

Set: MDST8 LARGE INTESTINE
